Organism: Mus musculus
Source: miEAA, GO Annotations indirect mature

microRNAs (24):
- mmu-miR-301b-3p
- mmu-miR-467f
- mmu-miR-29b-1-5p
- mmu-miR-3572-3p
- mmu-miR-709
- mmu-miR-466m-3p
- mmu-miR-155-5p
- mmu-miR-466f-3p
- mmu-miR-214-3p
- mmu-miR-101a-3p
- mmu-miR-199a-3p
- mmu-let-7b-5p
- mmu-miR-149-5p
- mmu-miR-466o-3p
- mmu-miR-669f-3p
- mmu-miR-19b-3p
- mmu-miR-342-5p
- mmu-miR-182-5p
- mmu-miR-466i-3p
- mmu-miR-7b-5p
- mmu-miR-150-5p
- mmu-miR-329-3p
- mmu-miR-34b-5p
- mmu-miR-362-3p

microRNA set: negative regulation of fatty acid beta-oxidation (GO:0031999)
